Organism: Mus musculus
Source: miEAA, GO Annotations indirect mature

microRNAs (4):
mmu-miR-124-3p mmu-miR-1264-3p mmu-miR-3963 mmu-miR-687

microRNA set: regulation of bone development (GO:1903010)
